Adult Acute Monoblastic Leukemia
Homo sapiens, Harmonizome dataset DisGeNET Gene-Disease Associations

Link: https://www.disgenet.org/browser/0/1/0/C0279629
Set type: disease
Association: gene-disease associations curated from genetic association studies
Measurement: genetic association by data aggregation from genome-wide association and other genetic association studies

Genes (18):
- JAK2 (Janus kinase 2)
- RUNX1 (RUNX family transcription factor 1)
- CBL (Cbl proto-oncogene)
- KMT2A (lysine methyltransferase 2A)
- TET2 (tet methylcytosine dioxygenase 2)
- MCL1 (MCL1 apoptosis regulator, BCL2 family member)
- IL2RG (interleukin 2 receptor subunit gamma)
- MLLT10 (MLLT10 histone lysine methyltransferase DOT1L cofactor)
- SRSF2 (serine and arginine rich splicing factor 2)
- CD44 (CD44 molecule (IN blood group))
- NPM1 (nucleophosmin 1)
- ASXL1 (ASXL transcriptional regulator 1)
- AURKA (aurora kinase A)
- IL2 (interleukin 2)
- RUNX1T1 (RUNX1 partner transcriptional co-repressor 1)
- FANCB (FA complementation group B)
- AURKB (aurora kinase B)
- GPHN (gephyrin)
